# signal recognition particle receptor complex

Organism: Saccharomyces cerevisiae S288C
Source: Gene Ontology annotations
Aspect: cellular component
Evidence codes: IBA biological aspect of ancestor; IPI physical interaction

A transmembrane heterodimeric protein located in the membrane of the rough endoplasmic reticulum. Both subunits contain GTPase domains with which signal recognition particle interacts. In the presence of GTP and SRP receptor, SRP is released from the ribosome-nascent chain complex.

Genes annotated directly (2):
- SRP101 (signal recognition particle receptor subunit alpha): part of, IPI PMID:12654246; IPI with SRP102 PMID:9679135
- SRP102 (Signal recognition particle receptor subunit beta): part of, IPI PMID:12654246; IPI with SRP101 PMID:9679135; IBA

Identifier: GO:0005785
Synonyms: SR complex
Parent terms: is a membrane protein complex; is a endoplasmic reticulum protein-containing complex; part of rough endoplasmic reticulum membrane
